Transcription factor: ZNF155 (zinc finger protein 155)
Species: Homo sapiens
Database: ChEA3 tissue library, lymphatic
Content: genes co-expressed with the factor in samples of this tissue

Co-expressed genes (300):
WDR20, RP11-175P13.3, ZNF230, GDPD1, ZNF2, TRIM68, BRD7P4, PMS2P7, FAM217B, GS1-124K5.12, MTF1, SPAG1, RPL23AP7, RNF20, ADPRM, RP1-76C18.1, MSANTD4, TPMTP1, TYW1B, ZNF518B, RP11-93O17.2, ZNF624, HTN1, PRIM1, FANCF,
RRAGB, TMEM169, RPL5P4, MTCO1P2, ZNF227, ZNF699, DIABLO, RP11-680G24.4, BBS1, RLIMP2, COG5, HUS1, AVL9, ZNF177, VPS37A, ARK2C, ELP1, TMEM11, DOK7, RLIM, ESYT3, PMS2P1, MLX, ERVFRD-3, AC007229.3,
NT5C2, RAD18, RBM41, ZNF584, SIX3, PGPEP1L, TTC33, PLEKHA3P1, LATS1, ZNF197, CCDC74BP1, ATP8A2P2, GAPVD1, TMEM126A, RSPH4A, RNASEL, TAGLN2P1, SNRNP48, NUS1P1, WDR48, RETREG3, CMC2, RIMOC1, SYS1-DBNDD2, PHTF1,
KRT8P48, RP11-298I3.5, RP11-177C12.1, AQR, PLCXD2, KIF18A, ANKRD34A, ZKSCAN4, HRH4, RP11-39C10.1, ZNF627, COPS4, RPL7P32, ELP4, RP11-488C13.1, KIF3A, RP11-438L7.3, TRAF6, AC005488.11, WIZP1, RAB1C, ZNF408, AC006014.8, G6PC2, CISD2,
UBXN2B, MTND5P24, MXRA5Y, XXBAC-BCX360G3.2, XXBAC-BPG554J19.2, SNIP1, HNRNPA3P4, SLC36A4, MRPL45, XXBAC-BPG541D20.6, TCEA1P4, RP4-778K6.1, PDIA3P1, NME7, RP11-104G3.7, TM2D3, GSTCD, PIGF, FANCB, AGBL3, SWT1, IGLV1-36, SLC67A2, TAF9B, ENOX2,
RP11-290L1.4, AP1G1, CNKSR2, ZNF689, KIFAP3, SLFN12L, HPS3, USP38, C20orf96, ZNF836, MCEMP1, TMEM140, CYP4F22, MFAP1, MTNAP1, GIMAP2, R3HCC1L, CDSN, TCP11L2, TMEM68, LIPN, ARNT, ACTR8, OR7D2, FBXO42,
PLPPR3, TRGV7, ISCA2, CEP72, ZSCAN22, FAABTP, MSS51, VN1R2, CDC42SE2, NUP160, RP1-121G13.3, CH17-12M21.1, TESMIN, MYNN, ZBTB33, DIPK1A, MKS1, LCN15, VPS33A, HARBI1, TREM1, RP11-345J4.5, PDCL, SAXO6, CCP110,
COPA, ZNHIT6, KLF12, CDKN2AIP, EPM2A, ZNF549, ARB2A, LYSMD4, RNF34, GPATCH11, ZMYM1, ZNF611, STAG3L1, CTC-287O8.1, FAM169A, MIS12, ST20, KATNA1, SPAST, NPM1P33, ZNF880, ZNF350, TECRP1, KLHL20, AC013264.1,
IRAK1BP1, NIFKP4, HYCC1, ZNF257, AP3S2, ENPP6, EXOSC3P1, IBA57, GVQW1, PIK3CD, SLC30A6, LRRC40, AFG2A, PRELID3A, ZKSCAN8, ZNF526, VPS41, TMSB4XP4, CDKAL1, EDC3, URAHP, CENPC, SYN3, NEK1, TIPIN,
STAM2, CBX5, CAAP1, KBTBD7, POLR2B, SNX19P3, PALB2, DEDD, PSMC1P1, ZNF426, ZNF684, CH17-64J14.4, SBNO1, INSYN2A, TESK2, CLDND1, ZSCAN9, RAB8B, TMEM106B, MTCO1P22, CTR9, AC069368.3, ZNF597, MACIR, ZSCAN26,
ANKRA2, SDR42E1, ZBTB39, ZNF649, SAMD14, ITGAM, H4C12, DDI2, TMEM213, AC007256.5, ARMC8, CEP170P1, BORCS5, OTUD7A, PCIF1, POC1B-GALNT4, MIEF2, MRFAP1L1, ESCO2, CENPCP1, C5orf22, CRKL, ZC3H11B, ZNF184, DSTYK,
COL9A1, GAS2, SMIM1, CDIN1, ZNF14, AGO4, ZSCAN21, UBR2, BLOC1S5, EMBP1, PIGM, TRPA1, SNX4, TMEM64, CARD19, HELZ, CYSLTR2, TBCCD1, ZNF552, SPECC1L-ADORA2A, ATP8B4, BBS10, LIN54, N4BP1, ASB7
